Set: Leigh syndrome due to mitochondrial complex I deficiency
Species: Homo sapiens
Database: Harmonizome dataset ClinVar Gene-Phenotype Associations
Link: http://www.ncbi.nlm.nih.gov/medgen/?term=C1838951
Set type: phenotype
Association: gene-phenotype associations by crowd-sourced curation
Measurement: genetic association by literature curation

Genes (8):
NDUFA12 NDUFS7 NDUFS3 FOXRED1 NDUFS8 NDUFS4 NDUFAF6 NDUFA9
